mmu-miR-455-5p
Mus musculus, RegNetwork

Targets (28):
- Papolg (poly(A) polymerase gamma)
- Rtn4 (reticulon 4)
- Gabarap (gamma-aminobutyric acid receptor associated protein)
- Mtmr12 (myotubularin related protein 12)
- Cnot12 (CCR4-NOT transcription complex subunit 12)
- Gjc1 (gap junction protein, gamma 1)
- Cdk13 (cyclin dependent kinase 13)
- Ranbp3 (RAN binding protein 3)
- Gdf5 (growth differentiation factor 5)
- Unc5b (unc-5 netrin receptor B)
- 4930579F01Rik (RIKEN cDNA 4930579F01 gene)
- Cdkl4 (cyclin dependent kinase like 4)
- Usp3 (ubiquitin specific peptidase 3)
- Luc7l3 (LUC7-like 3 (S. cerevisiae))
- Prorsd1 (prolyl-tRNA synthetase domain containing 1)
- Zfp704 (zinc finger protein 704)
- Nrxn1 (neurexin I)
- Rab18 (RAB18, member RAS oncogene family)
- Hes5 (hes family bHLH transcription factor 5)
- Taok1 (TAO kinase 1)
- Fzd5 (frizzled class receptor 5)
- Ppp1r3f (protein phosphatase 1, regulatory subunit 3F)
- Tnrc6b (trinucleotide repeat containing 6b)
- Nlk (nemo like kinase)
- Kcnc1 (potassium voltage gated channel, Shaw-related subfamily, member 1)
- Rfx4 (regulatory factor X, 4 (influences HLA class II expression))
- Ppp1r1b (protein phosphatase 1, regulatory inhibitor subunit 1B)
- Baz2b (bromodomain adjacent to zinc finger domain, 2B)
